Transcription factor: Ikzf1 (IKAROS family zinc finger 1) (part 3 of 6)
Species: Mus musculus
Database: UniBind robust binding sites
Method: ChIP-seq peaks with a well-placed motif match, within 1000 bases of a transcription start site; from most of the collection's experiments

Genes with a site, most supported first, continued:
Zfp746, Zfp467, Igf2bp3, Cycs, 5430402O13Rik, Tax1bp1, Gm43966, Prr15, 9130019P16Rik, Gars1, Ppm1k, Abcg2, Tigd2, Igkv1-135, Igkv13-82, Usp39, Rnf181, Vamp5, Vamp8, Mat2a, Particl, Retsat, Mthfd2, Dguok, Snrpg,
Gfpt1, Gm44417, Eefsec, ENSMUSG00000107561, Gm44207, Iqsec1, Ccdc174, Gm44712, Rbsn, Kbtbd8, ENSMUSG00000085413, Rad18, Gt(ROSA)26Sor, Gm26982, ENSMUSG00000092625, Fbxl14, Rad52, ENSMUSG00000097831, Gm16556, C1ra, Lpcat3, Phb2, Emg1, Gm45234, Iffo1,
Mrpl51, Ncapd2, Cracr2a, Clec2d, Gm47861, Dusp16, Wbp11, Strap, Plekha5, Gm43909, Fgfr1op2, Ints13, Sinhcaf, Leng1, Lair1, Tmem150b, Kmt5c, Zfp606, Bbc3, Ptgir, Mark4, Gemin7, Zfp296, Relb, Pou2f2,
Dedd2, 4732471J01Rik, Ceacam1, Dmac2, Sertad3, Sertad1, Akt2, Samd4b, Gm44699, Zfp84, Zfp383, Zfp14, Lin37, Zbtb32, Ffar2, Gpi1, Gm12758, ENSMUSG00000086526, ENSMUSG00000093153, Cd33, Spib, Med25, Bcl2l12, Irf3, Mir150,
ENSMUSG00000110279, Pih1d1, Aldh16a1, Dkkl1, Syngr4, Tubgcp5, ENSMUSG00000109329, Mfge8, Cib1, Gdpgp1, Wdr73, Rps17, Whamm, Tm6sf1, Gm45014, Gm44919, Fzd4, Hikeshi, Ccdc83, Serpinh1, Xrra1, Spcs2, Plekhb1, Inppl1, Snora3,
Akip1, Sbf2, Ampd3, Gm45355, A730082K24Rik, Snord14a, Rps13, Gm44777, Gm45155, Ccp110, Thumpd1, Polr3e, Cog7, Gm44987, Lcmt1, Tufm, Atxn2l, Cln3, Apobr, Nupr1, Aldoa, ENSMUSG00000000486, Zfp771, Zfp688, Kat8,
Prss36, Pycard, Gm45205, Inpp5f, Mcmbp, Nsmce4a, ENSMUSG00000109137, Inpp5a, Gm16201, Zfp511, Tubgcp2, Mtg1, Sirt3, Psmd13, Ifitm2, Gm45717, Tspan32, Tssc4, Arhgef18, Stxbp2, Map2k7, Gm49320, Timm44, Naxd, Cars2,
Tubgcp3, 4931415C17Rik, Mcph1, Xkr5, Plat, Mak16, Ubxn8, Leprotl1, ENSMUSG00000110178, Asah1, Frg1, Tlr3, Ccdc110, Ufsp2, Cfap96, Ankrd37, Gm45479, ENSMUSG00000045746, Zfp930, Homer3, Upf1, Ocel1, Bst2, Jak3, Slc35e1,
Gm45449, Tbc1d9, ENSMUSG00000074228, Tecr, Mir1668, Rfx1, C330011M18Rik, Nfix, Fbxw9, A230103J11Rik, Itfg1, Phkb, Snx20, Cpne2, Ciapin1, Coq9, Usb1, Zfp319, Cfap20, Gins3, Cbfb, Tmem208, Fbxl9, Slc9a5, Atp6v0d1,
ENSMUSG00000104168, Psmb10, Vps4a, Gm16208, Terf2, Mir7075, Psmd7, Phlpp2, Gm17344, Exosc6, Kars1, Terf2ip, Cmip, Hsbp1, Meak7, Gm26784, Aprt, Gm45894, Arv1, Egln1, ENSMUSG00000110498, Nrp1, Mir1903, Cwf19l2, Kbtbd3,
Aasdhppt, Jrkl, Ccdc82, Sesn3, Mre11a, Ankrd49, Zfp266, Eif3g, Fdx2, Gm49373, Cdkn2d, Zfp599, Gm39307, Dpagt1, Slc37a4, Rps25, Trappc4, Gm47230, Atp5mg, Gm48719, Scn2b, Bud13, Dlat, Alg9, Fbxo22,
Nrg4, Tmem266, Rcn2, ENSMUSG00000074284, Clk3, Arid3b, Adpgk, Gm5122, Cln6, Map2k5, Snapc5, Dennd4a, Clpx, Ca12, Rps27l, ENSMUSG00000111043, Rnf111, Adam10, Ccpg1, Pierce2, Mapk6, 4933433G15Rik, Lrrc1, Elovl5, Fbxo9,
Cilk1, ENSMUSG00000065037, C920006O11Rik, Mei4, Syncrip, Atp1b3, ENSMUSG00000102097, Gm28586, Nudt16, Twf2, Tlr9, Abhd14a, Rbm15b, ENSMUSG00000102324, Rbm5, Dag1, Mir425, Ptpn23, Gm31410, Myd88, Acaa1a, Xirp1, Zfp445, Ebp, Dock11,
Slc25a5, C1galt1c1, Sash3, Elf4, Cetn2, Nsdhl, Renbp, Rpl10, Ikbkg, G6pdx, F8, Fundc2, Klhl15, Msn, Ophn1, Igbp1, Ogt, Brwd3, Cstf2, Tbc1d8b, Tsc22d3, Ammecr1, Tmsb4x, Mrpl15, Lypla1,
Gm37988, Vcpip1, Gm39590, Eya1, Fam168b, Aff3, Chst10, Il1rl2, ENSMUSG00000041878, Uxs1, Wdr75, Myo1b, Stat4, Stat1, Nemp2, Hibch, Ccdc150, Orc2, Gm15834, Ndufb3, Hycc2, Gm20257, Tmem237, ENSMUSG00000097573, Nop58,
Cd28, Fastkd2, Mdh1b, Ikzf2, ENSMUSG00000093956, Aamp, Cnot9, Usp37, Cnppd1, Ankzf1, Atg9a, Dnpep, Gm28942, Gpr55, Dgkd, Hes6, Per2, Asb1, Mterf4, Gm28535, Zcchc2, Bcl2, Slc41a1, Rab29, Slc45a3,
Gm15849, Gm38140, Ppfia4, Cyb5r1, Adipor1, Gm37759, ENSMUSG00000097448, Gm4258, Cdc73, Ptgs2os2, Niban1, Gm38009, Lamc1, Rabgap1l, Sell, 1700029M03Rik, Tbx19, Mpzl1, ENSMUSG00000103242, Aldh9a1, Mgst3, ENSMUSG00000089838, Mpz, Slamf1, Vangl2,
Cfap45, Gm37519, Ahctf1, ENSMUSG00000073486, ENSMUSG00000103636, Psen2, Gm31728, Ephx1, Srp9, Rps6kc1, Lpgat1, Gm15867, Camk1g, Gm32250, Cd46, Esr1, Lats1, Ltv1, Gm33056, Gm48563, Ifngr1, Gm48189, Rps12, Gm23130, Themis,
Hey2, Tspyl4, Traf3ip2os1, Ak9, Afg1l, Prep, Man1a, LOC100504180, Ccdc138, Micu1, Vsir, Prf1, Eif4ebp2, Lrrc20, D830039M14Rik, Supv3l1, 4930507D05Rik, Ctnna3, Ado, Arid5b, Rhobtb1, Tfam, Ipmk, Pofut2, Gm10941,
Polrmt, Polr2e, Rps15, Uqcr11, Klf16, Csnk1g2, Sf3a2, Plekhj1, Lsm7, Lmnb2, Creb3l3, Dapk3, ENSMUSG00000053603, Matk, Mfsd12, Gna15, Uqcc6, Nfyb, Chst11, Gm37908, Rfx4, Rtcb, Arl1, Gm4925, Ikbip,
Apaf1, Cfap54, Lta4h, Amdhd1, Ccdc38, ENSMUSG00000087798, Gm29684, ENSMUSG00000112289, Gm34921, Gm15663, ENSMUSG00000111968, Phlda1, Gm28592, Cnot2, Cct2, Frs2, Slc35e3, Gm4065, Cand1, Helb, ENSMUSG00000111926, Tsfm, Mettl1, Eef1akmt3, Cdk4,
Dctn2, Ddit3, ENSMUSG00000092384, Lrp1, Ptges3, Gls2, Timeless, Nabp2, Tespa1, Gm31793, Lif, Znrf3, Ykt6, Ddx56, Purb, Upp1, Plek, Cnrip1, Etaa1, ENSMUSG00000086468, ENSMUSG00000085665, Usp34, Cfap36, Bod1, Fbxw11,
Pank3, Rars1, Rnf145, ENSMUSG00000092894, N4bp3, Skp1, Slc22a21, Lyrm7, Hint1, Gm2a, Sap30l, 2010001A14Rik, Sh3bp5l, 2810021J22Rik, Trim17, H2ac25, H2bc26, ENSMUSG00000106175, Iba57, ENSMUSG00000072898, Flcn, Cops3, Gm12265, ENSMUSG00000098349, Gid4,
Atpaf2, Shmt1, Dhrs7b, Natd1, Snord49b, Snord49a, 2410006H16Rik, Zfp287, Trim16, Stx8, Cfap52, C78197, Pik3r6, Slc25a35, Borcs6, Sox15, Mpdu1, Mir1934, Cd68, Eif5a, Ctdnep1, Elp5, ENSMUSG00000105100, Phf23, Pld2,
ENSMUSG00000072768, Mink1, Slc25a11, Rnf167, Pfn1, Zfp3, Scimp, Nlrp1a, Tax1bp3, Mettl16, Prpf8, ENSMUSG00000109715, Mir3971, Nxn, Gosr1, Coro6, Traf4, Aldoc, Rab11fip4os1, Adap2os, Gdpd1, Smg8, Mtmr4, Rnf43, Tspoap1,
Mrps23, Tmem100, Tom1l1, Abcc3, Hoxb7, Mrpl10, Lrrc46, Pcgf2, Psmb3, Cacnb1, Gm11629, Fbxl20, Krt10, Gm11940, Stat3, Retreg3, Tubg1, Rpl27, G6pc3, Atxn7l3, Spata32, Arf2, Map3k3, Prr29, Ern1,
Tex2, Bptf, Psmd12, Helz, ENSMUSG00000059706, ENSMUSG00000099630, Rpl38, Cd300c, Tmem94, Galk1, Tnrc6c, Birc5, Socs3, Pgs1, Gm11738, Cant1, Gm11770, Actg1, Oxld1, Ccdc137, Gcgr, ENSMUSG00000084983, Rac3, Tbcd, Rab10,
Asxl2, 1110002L01Rik, Wdr35, Mycn, Mir6387, Slc66a3, Odc1, Gm25821, Kidins220, Adi1, Prkar2b, Nampt, Etv1, Arl4a, Arl4aos, Pnpla8, Gm47096, Heatr5a, Arhgap5, ENSMUSG00000064663, ENSMUSG00000112412, Ppp2r3c, Prorp, Ralgapa1, ENSMUSG00000046747,
ENSMUSG00000092949, Gm2649, ENSMUSG00000020992, Cdkl1, ENSMUSG00000113898, Actr10, Psma3, Trmt5, Snapc1, AI463170, Fntb, Churc1, Gm48196, Pals1, Rad51b, Dcaf5, Erh, Slc39a9, Cox16, Pcnx1, Entpd5, Bbof1, Fcf1, Arel1, Batf,
Irf2bpl, Cipc, Dio2, Gm26512, Tshr, Cep128, Gpr65, 4930474N09Rik, Calm1, Golga5, Btbd7, Evl, Yy1, Gm34220, Gm19605, Zfp839, Traf3, Ighv1-12, ENSMUSG00000103395, Ighv1-47, Ighv8-6, ENSMUSG00000105123, Ighv1-82, Zfp386, Ncapg2,
D430020J02Rik, Asb13, Larp4b, Edaradd, Rala, ENSMUSG00000113528, Trgv3, Epdr1, Trim27, H2ac14-ps, H2bc14, Zfp184, Gm11280, H3c7, H2bc8, H2ac8, ENSMUSG00000104771, H4c3, H3c3, H4c1, Gm29458, ENSMUSG00000114800, ENSMUSG00000100071, Tbc1d7, Atxn1,
Gm32834, Cks2, ENSMUSG00000092648, ENSMUSG00000025867, Tspan17, Dok3, Fam193b, Ddx46, Platr25, Zfp708, Zfp759, Zfp459, Zfp874a, Gm38307, Zfp738, Srd5a1, Nsun2, Ice1, Clptm1l, Cep72, Zfp825, Gm49763, Gm48302, ENSMUSG00000081816, Mctp1,
Arb2a, Tmem161b, A230107N01Rik, Ccnh, Cox7c, Spz1, Arsb, Gm47210, Lhfpl2, Tbca, Aggf1, F2r, Hmgcr, Gcnt4, Cenph, Cd180, ENSMUSG00000064455, Gm16416, Ppwd1, Cenpk, Rgs7bp, Plk2, Slc38a9, Hmgcs1, Nim1k,
ENSMUSG00000114369, Tcstv6a, Tcstv4, Slc4a7, Gm48321, Dnajc9, Usp54, Ndst2, Vdac2, Lrmda, Polr3a, Gm47920, Zcchc24, Arf4, ENSMUSG00000090861, Tasor, Selenok, Rft1, Uqcc5, Dnah1, Gm49217, ENSMUSG00000057606, Ncoa4, Shld2, Wapl,
ENSMUSG00000115007, Gm49134, Wdhd1, Socs4, Gm49150, Tep1, Gm26782, Pip4p1, Gm49038, Supt16, ENSMUSG00000097533, Tox4, Rab2b, Gm43434, Slc7a7, Mmp14, Prmt5, Mdp1, Rabggta, Zmym5, Sap18, Mir3077, Rcbtb1, Cdadc1, Mtmr6,
Sacs, Trim13, ENSMUSG00000097997, ENSMUSG00000098626, Ctsb, Neil2, Ptk2b, Nudt18, Dok2, Gfra2, Fndc3a, Rcbtb2, Esd, Serp2, Gm30246, Gm4632, ENSMUSG00000093684, Diaph3, Gm34589, Spry2, Ggact, 4930594M22Rik, Fbxo4, Rictor, Brix1,
Rad1, Gm10389, Golph3, 1810049J17Rik, Ankrd33b, Atpsckmt, Rida, Pop1, Gm16137, Gm8705, Azin1, Gm49077, ENSMUSG00000097232, Ebag9, Tbc1d31, Ntaq1, Zfat, ENSMUSG00000099958, Puf60, Eppk1, Vps28, Zfp647, 1110038F14Rik, Rbfox2, Myh9,
Pick1, Gm49486, Ddx17, Atf4, Adsl, ENSMUSG00000103520, Gm49488, Tspo, Parvb, ENSMUSG00000116409, Atxn10, Lncppara, Zbed4, Lrrk2, 4833422M21Rik, Tmem106c, Rnd1, Lmbr1l, Spats2, Nckap5l, Smarcd1, Cers5, Atf1, Gm5475, Letmd1,
ENSMUSG00000097827, Csrnp2, Dazap2, Bin2, Cela1, Tns2, Atp5mc2, Mir688, Nckap1l, Mgrn1, Septin12, Ciita, Snn, Txndc11, Nde1, Cep20, Vpreb1a, Crkl, Gm49607, Tmem41a, Rfc4, ENSMUSG00000116733, Gm37419, 9030404E10Rik, Gm49679,
Xxylt1, ENSMUSG00000116946, Ncbp2, Ncbp2as2, Pak2, Fyttd1, Heg1, Gm15657, Hacd2, ENSMUSG00000116840, Poglut1, Zbtb20, Usf3, Ift57, ENSMUSG00000087066, Nfkbiz, Nxpe3, Dcbld2, ENSMUSG00000086827, St3gal6, Nrip1, Gm45029, 4930478L05Rik, Mir155hg, Rwdd2b,
Usp16, ENSMUSG00000116782, A930006K02Rik, Gm49626, Gm49625, Donson, Gm10785, Rcan1, Vps26c, Mx2, ENSMUSG00000116838, ENSMUSG00000116691, 3300005D01Rik, Ezr, C030013G03Rik, Gm7177, Prdm9, Zfp52, 9330136K24Rik, Zfp820, Zfp943, Zfp942, Gm7072, ENSMUSG00000117488, Kctd5,
Ndufb10, Chtf18, Rpusd1, Ciao3, Wdr24, Pgap6, Gm50275, Crebrf, Lemd2, Taf11, Gm49801, Anks1, Zfp523, ENSMUSG00000117171, Pim1, Tmem217, Rnf8, ENSMUSG00000098374, ENSMUSG00000117376, Ubash3a, Zfp414, Rab11b, ENSMUSG00000090952, Kifc1, Daxx,
Hspa1b, ENSMUSG00000096022, Ly6g6e, Lst1, ENSMUSG00000079505, Polr1has, Polr1h, H2-M3, F630040K05Rik, ENSMUSG00000117287, Rsph9, Polr1c, Yipf3, Mea1, Klhdc3, Tfeb, Gm15556, Foxp4, Zfp119b, Mpnd, Ubxn6, Safb2, Safb, Gm49887, Gm11110,
Gm49871, Twsg1, Gm41611, E330032C10Rik, Dpy30, Slc30a6, Fez2, ENSMUSG00000117415, Galm, Gemin6, Eml4, ENSMUSG00000117442, Gm49967, Srbd1, Nrxn1, ENSMUSG00000073367, Mettl4, 2700099C18Rik, Gm1976, Gm7400, Mtpap, Gm50065, Kif5b, ENSMUSG00000117519, Riok3,
Impact, Ss18, Kctd1, Mocos, Sap130, Wdr33, Mir6361, Reep5, Egr1, Mzb1, Slc35a4, Apbb3, Cd14, Wdr55, Hars1, Hars2, Pcdhgc4, ENSMUSG00000099488, Commd10, ENSMUSG00000117588, Slc12a2, Synpo, Arsi, Nars1, Oacyl,
Ldlrad4, Rab27b, Mbd2, Me2, Acaa2, ENSMUSG00000076229, ENSMUSG00000117754, Ctif, Atp5f1a, Haus1, Socs6, Gm50428, 1810055G02Rik, Gm36608, Chka, Gm50327, Coro1b, Tbc1d10c, Ppp1ca, Gm50230, Clcf1, Pold4, Peli3, Rab1b, Drap1,
AI837181, Efemp2, Cfl1, Ap5b1, Malat1, Ppp2r5b, Sf1, Prdx5, Esrra, Tmem179b, Mta2, Fth1, Lrrc10b, Pepf, Ms4a6d, Gm47242, ENSMUSG00000086213, Rfk, Ptar1, Dock8, Ak3, Gldc, Asah2, Gm29863, Stambpl1,
Ifit1, Ifit1bl2, Gm50112, Tm9sf3, Rrp12, Avpi1, Zfyve27, R3hcc1l, Dnmbp, ENSMUSG00000100417, Btrc, ENSMUSG00000114673, Armh3, 4930505N22Rik, 4833438C02Rik, Slc68a1, Trim8, Smndc1, ENSMUSG00000117768, Pdcd4, Tcf7l2, Mir3086, Pdzd8, Nanos1, Rpp38,
Dclre1c, Mcm10, 8030442B05Rik, Mrc1, Otud1, Yme1l1, Mastl, Mrpl41, Fut7, Card9, Surf2, Surf1, Surf4, Slc2a6, Mrps2, Tsc1, Rapgef1, ENSMUSG00000048316, Gle1, Spout1, Sh3glb2, Tor1a, St6galnac4, Gm13537, Lmx1b,
Gapvd1, Traf1, ENSMUSG00000083533, Glt6d2, Gm27197, Nr6a1, Rpl35, Zeb2, Zeb2os, Gm13546, Acvr1c, Acvr1, Upp2, Dhrs9, Cfap210, Dync1i2, Slc25a12, Cdca7, Sp3os, Atf2, ENSMUSG00000086813, Itprid2, Dusp19, Zc3h15, Clp1,
Ube2l6, F2, ENSMUSG00000086980, Traf6, Trim44, Cat, Nop10, G630016G05Rik, ENSMUSG00000086328, Gm13982, Srp14, Knstrn, Ivd, Chp1, Exd1, Gm25857, Rpap1, Mapkbp1, Vps39, Snap23, Tmem62, Ccndbp1, Spg11, Shf, Itpripl1,
Ciao1, Tmem127, Astl, Zfp661, Bcl2l11, Polr1b, Nop56, Idh3b, Adissp, ENSMUSG00000087405, Mavs, Kif16b, Polr3f, Dzank1, Smim26, Zfp120, Zfp1001, 3300002I08Rik, Zfp345, Slc52a3, Csnk2a1, Tbc1d20, 6820408C15Rik, Zcchc3, Id1,
Pdrg1, Tspyl3, Kif3b, ENSMUSG00000079001, Cdk5rap1, Ncoa6, Acss2, Phf20, Blcap, Dhx35, Mybl2, Gm11454, Fitm2, ENSMUSG00000053353, Ube2c, ENSMUSG00000086453, Slc35h1, Trp53rka, Trp53rkb, Ddx27, Znfx1, Zfas1, ENSMUSG00000098430, Gm14291, B4galt5,
Rnf114, Spata2, Zfp217, Adrm1, Mrgbp, Rtel1, Polr3k, Rbis, Gyg1, Tbl1xr1, Tnfsf10, Rpl22l1, ENSMUSG00000103827, Sec62, ENSMUSG00000097786, Skil, Ccdc39, ENSMUSG00000105297, Mgarp, Maml3, Lhfpl6, Gm42901, Nhlrc3, Spart, Dhx36,
Mlf1, Ppm1l, Rapgef2, ENSMUSG00000103261, Fhdc1, Glt28d2, Gm37240, Gm37855, Fcrl2, Gm19439, 1700113A16Rik, Cct3, Tsacc, Slc25a44, Lmna, Gm37584, Krtcap2, Trim46, Zbtb7b, Il6ra, Gm42809, Hax1, Gm19710, Ltap1, Ubap2l,
Gm16048, Npr1, S100a6, Celf3, Snx27, Zfp687, Ensa, Anp32e, H2ac21, Gm15444, ENSMUSG00000106431, H2ac20, Gm38227, H3c13, ENSMUSG00000095701, ENSMUSG00000064796, Terc, Notch2, Wars2, Trim45, Dclre1b, Ap4b1, Gm43064, ENSMUSG00000105659, Slc16a1,
ENSMUSG00000104835, Dram2, Cept1, Csf1, Psma5, ENSMUSG00000085102, Sort1, Cfap276, Eeig2, Prmt6, Gclm, Gm43011, Larp7, Zgrf1, Pitx2, Egf, Gm43351, ENSMUSG00000106095, Lef1, Ppa2, Gm43254, Tet2, Gm42567, H2az1, ENSMUSG00000105676,
Stpg2, Syde2, St6galnac3, Tmem64, Wwp1, Pnisr, ENSMUSG00000087049, Zfp292, C9orf72, ENSMUSG00000084828, Aptx, Nol6, Rpp25l, Vcp, Rgp1, Polr1e, Slc25a51, Tbc1d2, Gm568, Nr4a3, Elp1, Abitram, Tmem245, Epb41l4b, Ecpas,
Ptbp3, ENSMUSG00000046145, Hdhd3, Rgs3, Tnfsf8, Ccdc171, Junos, Gm28096, Usp1, Atg4c, Dynlt5, Plpp3, Cdcp2, Lrrc42, Cpt2, 9630013D21Rik, Nsun4, Atp6v0b, Dph2, Svbp, Ccdc30, Ndufs5, Eva1b, Hdac1, Lck,
Mir8119, Pef1, Gm28872, Ahdc1, Wasf2, Nudc, Pigv, ENSMUSG00000049410, Cep85, Zfp593, Paqr7, Mir700, Ifnlr1, Zfp46, Otud3, Micos10, Capzb, ENSMUSG00000087943, ENSMUSG00000092909, Gm52956, Aldh4a1, ENSMUSG00000086159, Atp13a2, Plekhm2, Pramel12,
Zfp984, Gm20707, Mthfr, Ube4b, Nol9, Tas1r1, Wrap73, Gm20421, Slc35e2, Tmem240, 1500002C15Rik, Ints11, Cptp, Agrn, Abcb1b, Gm5106, Gm29254, Fam185a, Ccdc146, Psmc2, Dnajc2, Tomm7, Rheb, Nom1, Ube3c,
Il6, Ost4, Slc5a6, Atraid, Mpv17, Mrpl33, Slbp, ENSMUSG00000106834, Nelfa, Gm22847, Slc75a1, 4930478P22Rik, Man2b2, Bst1, Med28, Anapc4, Gm45495, Fam114a1, Mir574, Smim14, ENSMUSG00000107195, Ube2k, Atp10d, Fip1l1, Hopx,
ENSMUSG00000087541, Mir5098, G3bp2, Ccng2, Prdm8, 5430416N02Rik, ENSMUSG00000098711, ENSMUSG00000098793, Gm42690, Gpat3, Gm43855, Gbp8, Gbp4, ENSMUSG00000105826, Btbd8, Gm43592, Rpl5, Mtf2, Ep400, Gm15559, ENSMUSG00000099130, Grk3, Gm42161, Gm42913, 4930519G04Rik,
ENSMUSG00000086054, Hnf1aos2, Acads, Cabp1, Rnf10, Coq5, Srsf9, Sirt4, Wsb2, Gm43785, Slc8b1, Oas1a, Mapkapk5, Anapc7, Camkk2, Gm43684, Rhof, Clip1, Gm43661, Sbno1, ENSMUSG00000099144, Kmt5a, Gm42838, Aacs, Slc15a4,
Nipsnap2, Gtf2ird2, Rfc2, Lat2, Gm43372, Styxl1, Mdh2, Myl10, ENSMUSG00000106476, Tfr2, Gm15498, Pdgfa, Dnaaf5, ENSMUSG00000086873, Ints1, Chst12, Brat1, Fbxl18, Zdhhc4, ENSMUSG00000089889, Aimp2, ENSMUSG00000079109, Arpc1a, Zkscan14, Rnf6,
4930573C15Rik, Rpl21, Gm43460, 8430423G03Rik, Rpa3, Umad1, Gm45062, Phf14, Smim30, 1110019D14Rik, Ing3, Wasl, Garin1b, Tspan33, Rncr4, Klhdc10, Cyren, Nup205, Stmp1, Mtpn, Trim24, Fmc1, Parp12, 4930599N23Rik, Clec5a,
Trbv2, Trbv24, ENSMUSG00000103042, Trbv31, Tpk1, Snx10, Znrf2, Vopp1, Mmrn1, Igkv17-127, Igkv4-80, Igkv4-58, Igkv4-51, Gm43586, Rpia, Mrpl35, Gm17034, Loxl3, Dok1, Mrpl53, ENSMUSG00000087578, Mogs, Ino80b, Bola3, Actg2,
Paip2b, Tia1, ENSMUSG00000108120, Ruvbl1, Gm43999, Txnrd3, Gm44123, Eogt, Gm44065, Gm20696, Eif4e3, Rybp, Shq1, Srgap3, Gm44081, Vhl, Tatdn2, Tmem40, Rpl32, Snora7a, Mbd4, Ift122, Csgalnact2, Dcp1b, Wnk1,
Apobec1, Cdca3, Usp5, Nop2, Tead4, Gm44190, Klrd1, Lockd, Atf7ip, Gm44140, Mgst1, Pyroxd1, C2cd5, Stk38l, Myadm, Prkcg, Gm15929, Gm44878, Gm24537, Ube2s, Ccdc106, Gm45069, Zfp329, 1810019N24Rik, Kptn,
Dhx34, Gm45508, Mill2, Snrpd2, Opa3, Gm44698, ENSMUSG00000108854, Clasrp, Clptm1, Zfp180, Zfp111, Plaur, Irgq, Psmc4, Zfp568, Zfp260, Capns1, 1700020L13Rik, Wdr62, Cox6b1, Gapdhs, Garre1, ENSMUSG00000108333, ENSMUSG00000097509, Uri1,
AW146154, Zfp975, Siglecg, Siglece, ENSMUSG00000108783, 2310002F09Rik, 1700028J19Rik, 2410002F23Rik, Gm28496, Ap2a1, Snrnp70, Tmem143, Emp3, Odad1, Gm45442, Sergef, ENSMUSG00000109203, Gm44936, Gm27252, Mphosph10, Mcee, ENSMUSG00000087896, Idh2, Rccd1, Zfp592,
Gm44704, Pak1, Capn5, Gm45185, Gm18943, Arrb1, Rnf169, Arhgef17, P2ry6, ENSMUSG00000110239, Lamtor1, Tomt, Rrm1, ENSMUSG00000081911, Taf10, Wee1, Copb1, Nucb2, Gm23229, Itpripl2, Rexo5, Eri2, Gga2, Nfatc2ip, Sgf29,
2510046G10Rik, Ypel3, ENSMUSG00000055323, ENSMUSG00000064429, Cd2bp2, Mylpf, B130055M24Rik, Rusf1, Hmx2, Gm10584, ENSMUSG00000097595, Dock1, Glrx3, Paox, Ifitm3, Slc25a22, Rplp2, Mob2, Mrpl23, Dhcr7, Ccl25, Elavl1, ENSMUSG00000109291, Ankrd10, Mir7238,
Arhgef7, Cul4a, Pcid2, Cdc16, Nek5, Vps36, Thsd1, Ikbkb, Tacc1, Letm2, ENSMUSG00000043794, Fnta, Rnf170, Hook3, Gm45692, Erlin2, Brf2, Rab11fip1, ENSMUSG00000083588, Gsr, Rbpms, Eri1, Mfhas1, Gm45542, Snx25,
Gm15634, Cfap97, Ing2, ENSMUSG00000074357, Aga, Vegfc, Sap30, Hpf1, Lpl, Atp6v1b2, Slc18a1, Zfp781a, Gm20422, Pbx4, Sugp1, Mau2, Tmem59l, Uba52, Kxd1, ENSMUSG00000080058, Ifi30, ENSMUSG00000110575, Mast3, Ccdc124, Or2z9,
Hsh2d, F2rl3, Hmgxb4, Arhgap10, ENSMUSG00000097882, Zfp827, Gm30329, Anapc10, Gypa, Smarca5, Inpp4b, Il15, Dnajb1, Ddx39a, Adgre5, Gm45778, Samd1, Il27ra, Dcaf15, D8Ertd738e, Cacna1a, Syce2, Hook2, Best2, Cnep1r1,
Gm10631, Cmtm3, ENSMUSG00000064494, Matcap1, ENSMUSG00000110611, Cenpt, Slc12a4, Gm45752, Dus2, Ddx28, Smpd3, Zfp821, Rfwd3, Cdyl2, 1700030J22Rik, Plcg2, Mlycd, Osgin1, Taf1c, Gse1, Irf8, Mvd, Rpl13, ENSMUSG00000064450, Ccsap,
Ttc13, Exoc8, Sipa1l2, Coa6, Gm26759, Gm31718, Zfp1006, Gm10722, Maml2, Fut4, Panx1, Smco4, Zfp846, Fbxl12os, Gm48069, Raver1, ENSMUSG00000086016, ENSMUSG00000111497, Zfp653, Gm16845, Gm49318, Ecsit, Snx19, ENSMUSG00000111109, Gm27240,
Pus3, Hyls1, Pate2, Stt3a, Gm26787, Ei24, Vwa5a, Gm48710, Hyou1, ENSMUSG00000111088, Ddx6, Phldb1, Arcn1, Ift46, Kmt2a, ENSMUSG00000110773, Ube4a, Pafah1b2, Usp28, Ddx10, Psma4, AY074887, Prmt2ip, Mpi, Cplx3,
Sema7a, Anp32a, Fem1b, ENSMUSG00000094201, ENSMUSG00000088988, Hacd3, Pclaf, Rfx7, 4930509E16Rik, Rab27a, ENSMUSG00000111348, Tmod3, Gm34829, Hmgn3, Gm29054, Dop1a, Cyb5r4, Gm29395, Atr, 1700065D16Rik, Copb2, ENSMUSG00000051074, Dbr1, Nck1, Msl2,
Trf, Dcaf1, Tmem115, Uba7, Inka1, 4921523L03Rik, Apeh, Klhdc8b, Lamb2, Impdh2, Ip6k2, Slc26a6, Uqcrc1, Trex1, Ccdc51, Tma7, Pdcd6ip, Gpd1l, Gm16295, ENSMUSG00000111639, Eif1b, D830035M03Rik, 1700020M21Rik, Lyzl4, 1700048O20Rik,
Gm49343, Tmem42, Gm9856, Gm49323, Sacm1l, Lztfl1, 2010315B03Rik, Gpkow, Wdr45, Gm45208, Fundc1, Cfp, Pgrmc1, Steep1, Ube2a, Mcts1, Ocrl, Zfp280c, Enox2, Phf6, Tmem185a, Mecp2, Flna, Dnase1l1, Tab3,
Gk, Eif2s3x, Mir223hg, Snx12, Med12, Cxcr3, Magt1, Hmgn5, Diaph2, Trmt2b, Atg4a, Klf8, Spin2c, Sat1, Mbtps2, Txlng, Gm1720, Cops5, Trpa1, Tmem14a, Dst, ENSMUSG00000101223, Arhgef4, Smim39, Plekhb2,
ENSMUSG00000102202, Ankrd39, Zap70, Gm18828, Inpp4a, Rpl31, Cnot11, Map4k4, AI597479, Nck2, ENSMUSG00000101395, Lrtm3, Gm28151, Slc39a10, Nabp1, Gm17767, Akap19, Asnsd1, Gm28551, Asdurf, Gtf3c3, Hspd1, Hspe1, ENSMUSG00000061863, Boll,
Nrp2, Creb1, Plekhm3, Mreg, Gm29358, Catip, Retreg2, Zfand2b, ENSMUSG00000099204, Glb1l, Stk16, A630095N17Rik, Obsl1, Inha, Ap1s3, Cul3, Irs1, 4933407L21Rik, Psmd1, B3gnt7, Gm28626, Nmur1, Tex44, Dis3l2, Gm19582,
Usp40, Ugt1a6a, Dusp28, Gpr35, D2hgdh, St8sia4, Gm7160, Nifk, Gm26080, Ptpn4, Tmem163, Gm25384, Gm29597, Cxcr4, Mapkapk2, Rab7b, Gm29103, Pik3c2b, Arl8a, Nav1, ENSMUSG00000103594, Gm37552, ENSMUSG00000097113, ENSMUSG00000102822, Gm37423,
Aspm, Gm25663, Arpc5, Shcbp1l, Dhx9, Qsox1, Cep350, ENSMUSG00000102833, Mettl13, Prrc2c, Mettl18, Firrm, Slc19a2, Rcsd1, Gm16565, Uap1, Gm37748, Fcgr4, Sdhc, Pfdn2, Nit1, Cd244a, Slamf7, ENSMUSG00000073492, Gm37065,
Pex19, Dcaf8, Pea15a, Ifi206, Ifi209, Ifi203, Exo1, Gm15423, Gm37706, Gm26801, ENSMUSG00000096474, Sccpdh, Gm37033, Lin9, Acbd3, Wdr26, ENSMUSG00000054135, Rab3gap2, Smyd2, Gm37168, Ppp2r5a, ENSMUSG00000094131, Lamb3, A330023F24Rik, Gm16897,
Cr2, Zbtb2, Lrp11, Ginm1, Ppil4, Ust, Adgb, B230208H11Rik, Hivep2, Ect2l, Gm48546, ENSMUSG00000110958, Pde7b, Ahi1, ENSMUSG00000111227, Gm33619, Aldh8a1, Gm40614, Calhm5, Dse, ENSMUSG00000111055, Mfsd4b3-ps, ENSMUSG00000038491, Ostm1, Sec63,
ENSMUSG00000111377, Atg5, Dcbld1, Gja1, Serinc1, Duxf3, Gcc2, Ranbp2, Sh3rf3, Cdh23, Unc5b, Gm36750, Pald1, Kifbp, ENSMUSG00000105203, Ddx50, Zfp365, Bcr, Specc1l, Susd2, Gstt3, Gm20441, Smarcb1, Pcnt, Cfap410,
ENSMUSG00000112224, Cdc34, Gm48495, Prtn3, Stk11, Fam174c, Efna2, Gm15122, Abhd17a, Gm29093, Izumo4, Ap3d1, Gng7, Mir5615-2, Mir5615-1, Map2k2, Zbtb7a, ENSMUSG00000090230, Gm16105, Ncln, S1pr4, Gm47697, Gm10778, AU041133, Zfp938,
Gm38560, Fhl4, Tmem263, ENSMUSG00000112326, Bltp3b, Usp44, Gm48126, Ndufa12, Atp2b1, ENSMUSG00000055108, ENSMUSG00000112082, Rlig1, Bbs10, Gm30262, Tbc1d15, Thap2, Rab3ip, ENSMUSG00000112627, ENSMUSG00000112711, ENSMUSG00000098162, Irak3, Lemd3, Xpot, D930020B18Rik, Mirlet7i,
ENSMUSG00000112237, LOC139637967, Cnpy2, Coq10a, Erbb3, Ikzf4, Gm26876, Suox, Dnajc14, Drg1, Patz1, Pik3ip1, Gm12592, Zmat5, Uqcr10, Nf2, Ap1b1, Gas2l1, Ccdc117, Hus1, Fignl1, Eldr, C1d, Slc1a4, Peli1,
Gm20456, ENSMUSG00000077621, ENSMUSG00000085167, Vrk2, ENSMUSG00000068314, Pnpt1, Rps27a, Clhc1, Il9r, Rhbdf1, Stk10, Spdl1, Ttc1, Gm37695, Ebf1, Trim41, Ifi47, Mgat4b, Canx, Grm6, Clk4, Msantd5l, Hnrnpab, D930048N14Rik, Trappc2b,
ENSMUSG00000086395, Tcf7, 9530068E07Rik, Septin8, Cdc42se2, Mfap3, Fam114a2, Mrpl55, 2610507I01Rik, 2310033P09Rik, Srebf1, Map2k3, Map2k3os, Gm45605, Akap10, Ncor1, ENSMUSG00000085748, Tvp23b, ENSMUSG00000055134, Rpl26, Snord118, 9130213A22Rik, Aloxe3, Cntrob, Trappc1,
Trp53, Zbtb4, Nlgn2, Gps2, Gm21988, Rnasek, Psmb6, Spag7, Gm57849, Txndc17, 4933427D14Rik, Zzef1, Cyb5d2, Emc6, Mnt, Ovca2, Dph1, Rpl23a, ENSMUSG00000065676, Unc119, Poldip2, Vma12, Tmem97, ENSMUSG00000055072, Evi2b,
Mir193a, Atad5, Adap2, Rnf135, Ccl2, Nle1, Ccl3, Synrg, Tbx2, 2610027K06Rik, Brip1, Brip1os, Med13, Ypel2, ENSMUSG00000098943, ENSMUSG00000105025, Supt4a, ENSMUSG00000084796, Akap1, Cox11, Stxbp4, Acsf2, Ppp1r9b, Dlx4, Nxph3,
Gm11534, Ube2z, Cbx1, Cdk5rap3, D030028A08Rik, Pnpo, Gm11532, Osbpl7, Gm11574, Gm11592, Socs7, B230217C12Rik, Plxdc1, Arl5c, Ikzf3, Lrrc3c, Igfbp4, Dhx58, Ghdc, Mlx, Psme3, ENSMUSG00000064702, ENSMUSG00000065251, ENSMUSG00000085594, Meox1,
Ppy, Ccdc43, Nmt1, Map3k14, ENSMUSG00000078635, Itgb3, ENSMUSG00000099681, Limd2, ENSMUSG00000075480, Ftsj3, Psmc5, Smurf2, ENSMUSG00000099125, Cpsf4l, Gm11691, Cd300ld, Cd300ld3, Nat9, Slc38a12, Fdxr, Hid1, ENSMUSG00000085072, Slc16a5, Sumo2, Gga3,
Mrps7, Myo15b, Erln, Itgb4, Trim47, Foxj1, Cbx8, Eif4a3, Chmp6, Gm11766, Baiap2, Gm11767, Slc25a10, Mcrip1, Alyref, Anapc11, Pycr1, Aspscr1, Fasn, Dnmt3a, Ncoa1, Laptm4a, Rdh14, Gm22748, Gm49326,
Iah1, Klf11, ENSMUSG00000113774, Gm47713, Tmem18, Bcap29, Ifrd1, Gm7008, Mir1938, Lrrn3, ENSMUSG00000064489, ENSMUSG00000096214, Foxa1, Gemin2, Gm527, Gm47869, Lrr1, Mgat2, Rpl36al, 5830428M24Rik, Sav1, Pygl, Ppm1a, Mnat1, Gm33929,
Ppp2r5e, Zbtb1, Hspa2, 4930426I24Rik, Rdh12, ENSMUSG00000112545, Gm48242, ENSMUSG00000113776, Rnf113a2, Isca2, Npc2, Ltbp2, Ttll5, Erg28, Ift43, ENSMUSG00000091942, ENSMUSG00000088403, Ism2, Ptpn21, Gm26839, Gm47196, Psmc1, ENSMUSG00000090185, Serpina3f, Dicer1,
Gm47648, Glrx5, ENSMUSG00000113722, Degs2, Gm26912, Exoc3l4, Gm266, Trmt61a, Gm15996, 5033406O09Rik, Adss1, Pld4, Clba1, Tex22, Ighv14-4, ENSMUSG00000102301, Ighv1-5, ENSMUSG00000098357, ENSMUSG00000076688, Ighv8-3, Ighv8-7, Gm37511, Ighv8-9, Gm18340, Ighv1-67,
ENSMUSG00000106601, ENSMUSG00000091087, ENSMUSG00000105605, Sp4, Ryr2, Cdk13, Vps41, ENSMUSG00000082396, H3c10, ENSMUSG00000105238, Abt1, H3c6, Gm11338, ENSMUSG00000075029, H3c1, Slc17a4, Mrs2, ENSMUSG00000092093, Cdkal1, Foxc1, Gm6093, Gm47916, Gm47065, Psmg4, Fars2,
ENSMUSG00000114732, Gcnt2, Tmem14c, Gfod1, Sirt5, Jarid2, Nup153, Card19, Gadd45g, Pcbd2, Macroh2a1, Smad5, ENSMUSG00000098328, ENSMUSG00000098614, ENSMUSG00000098732, Qng1, ENSMUSG00000114526, Golm1, Gm46419, ENSMUSG00000096098, ENSMUSG00000102282, Cdc14b, Zfp455, ENSMUSG00000044081, Zfp65,
Zfp273, Zfp72, ENSMUSG00000077337, Gm31219, 3110006O06Rik, Arrdc3, Polr3g, Mblac2, Smn1, Gm41043, ENSMUSG00000042590, Elovl7, Mier3, A430090L17Rik, Paip1, Gm21181, Gm48857, Zmiz1, Prkcd, Tmem273, Arhgap22, Mapk8, Gm49202, Gm17173, Psmc6,
Ddhd1, Mir5131, Cnih1, Cgrrf1, ENSMUSG00000061510, Gm48949, Gm48940, Pnp2, Rnase12, Arhgef40, Gm49086, Or4e2, Trav13-5, Pspc1, ENSMUSG00000094250, 2410022M11Rik, Eef1akmt1, 1700039M10Rik, Fgf9, ENSMUSG00000101797, Blk, Dpysl2, Gm5464, Ppp2r2a, Dock5
